LARP1B (Homo sapiens): relations recorded in MSigDB transcription factor motif sets

LARP1B has its expression controlled by LMO2; MYOD1; PGR; TCF3; ZEB1.